dopamine uptake involved in synaptic transmission (GO:0051583)
Homo sapiens, miEAA, GO Annotations indirect mature

microRNAs (6):
hsa-miR-34b-3p hsa-miR-153-3p hsa-miR-34c-5p hsa-miR-137-3p hsa-miR-491-5p hsa-miR-7-5p
